Organism: Homo sapiens
Source: DGIdb

Targets (5):
- EDN1 (endothelin 1): NCI
- SSTR1 (somatostatin receptor 1): TEND, TdgClinicalTrial
- SSTR2 (somatostatin receptor 2): agonist; ChEMBL, GuideToPharmacology, TTD
- SSTR3 (somatostatin receptor 3): agonist; GuideToPharmacology
- SSTR5 (somatostatin receptor 5): agonist; ChEMBL, GuideToPharmacology, NCI, TEND, TdgClinicalTrial

Compound: LANREOTIDE ACETATE
